# histone H3K9me/H3K9me2 demethylase activity

Organism: Arabidopsis thaliana
Source: Gene Ontology annotations
Aspect: molecular function
Evidence codes: EXP inferred from experiment; IDA direct assay; IEA electronic annotation

Catalysis of the removal of a methyl group from a di or a monomethyl-lysine residue at position 9 of the histone H3 protein. This is a dioxygenase reaction that is dependent on Fe(II) and 2-oxoglutarate.

Genes annotated directly (2):
- AT4G00990 (Transcription factor jumonji (jmjC) domain-containing protein): enables, IDA PMID:28650521; IDA PMID:34197643; IEA
- IBM1 (Transcription factor jumonji (jmjC) domain-containing protein): enables, EXP PMID:18218897; IEA

Identifier: GO:0140683
Synonyms: histone H3-di/monomethyl-lysine-9 demethylase activity
Parent terms: is a 2-oxoglutarate-dependent dioxygenase activity; is a histone H3K9 demethylase activity
